Regulon: AT2G28810 binding targets (part 3 of 3)
Species: Arabidopsis thaliana
Database: Plant Cistrome DAP-seq (O'Malley et al. 2016)
Family: C2C2dof
Product: Dof-type zinc finger DNA-binding family protein
GEO sample: GSM1925170
Assay: DAP-seq on PCR-amplified, unmethylated leaf genomic DNA
Peaks: 25591
Target rule: peak summit from 1,000 bp upstream to 200 bp downstream of the gene start

Genes with a peak near their start, continued:
AT5G26160, AT1G77830, AT5G16700, AT4G30040, AIG2L, BLT, AT1G62120, ADG1, AT1G18270, RAB1A, AT2G43795, AT1G32860, AT2G41840, AT3G07760, AT4G39170, AT1G29540, ACT12, SAUR24, AT5G24610, AT4G01960, AT2G22941, AT4G14020, CRC, AT1G22600, AT3G03440,
FUS3, SERAT2;1, DEK1, AT4G38480, AT1G16310, XTH9, AT3G63340, AT5G48650, AT1G51300, AT4G30940, AT3G01710, EDA14, AT1G24440, AT3G16280, AT3G05470, SPL10, AT3G25470, AT1G53633, AT3G05905, AT5G39785, AT1G56085, AT1G77930, AT1G79030, AT4G22060, AT5G19830,
GATA12, AT1G11470, NET2D, AT5G44306, AT1G49850, AT1G69890, PER4, AT5G52280, AR401, AT1G23149, AT1G13360, AT5G13760, AT4G12917, GLIP4, AT2G42350, ACS, HAM4, HSP18.2, AT4G34180, AT5G57580, AT1G45170, AT2G29320, AT3G43150, QRT3, AT5G37980,
ECA3, NAC077, LEW1, AT3G57072, AT5G36200, PAH2, ACA2, AT5G10750, AT1G49840, AT3G24330, AT3G62820, AT4G39860, GH3.9, AT1G74010, LCR2, AT1G24095, AT2G02060, AT4G11211, AT1G01240, AT4G18570, EDA12, S6K2, AT1G63430, SRS3, AT4G39840,
AT3G62050, GNA1, MLP165, EIF4G, AT5G36190, TOC1, AT3G02070, bZIP3, SQS1, CRF4, AT1G17360, AT1G22180, IAA29, IQD18, TH8, AT3G63006, AT4G27450, AT4G36970, SUS6, SRG1, AT3G15357, AT5G24000, AT5G43180, AT1G23270, XXT4,
AT1G36920, UBC3, HAI3, AT5G53680, AT1G06210, AT4G16770, HCHIB, AT4G05170, AT1G56620, NFU3, AT5G17840, AT1G29730, CYP78A9, AT2G25250, AT1G19930, AT4G33110, scpl47, RIP1, MMD1, AT5G03980, ABCG40, AT1G70040, AT1G18290, AT5G49850, AT1G64142,
AT5G20181, AT5G41612, AT5G50010, ADNT1, ATMND1, AT2G05294, NUDT22, AT3G42940, AT1G62210, AT4G14096, TSO1, MIR395e, AT2G07042, AT2G17580, AT3G20730, ATL63, RPS5, EXPB3, AT3G18950, GSTU2, CRR3, AT-HSFA7B, AT3G48440, PROT2, SYP112,
AT3G11210, AT2G41800, PIL2, AT4G14390, AT1G23910, SUT2, PROPEP2, DAG2, AT2G26267, CHI, PGK1, PEPR1, CYP77B1, AT4G23390, ARA-2, AT1G47780, RUXF, AT5G05300, AT3G55780, AT3G62040, AT3G05545, LCR81, AT3G05770, AT3G05220, AT3G17490,
AT1G25500, ANNAT4, TCX2, ACBP2, VLN1, AT3G63270, AT2G37160, AT3G23955, AT1G51480, ACL5, APG3, AT2G42720, AT3G62630, AT2G19650, AAP3, HIT3, AT5G60370, DGR1, XIP1, MCA1, AT2G21670, AT5G43745, AHL22, emb2742, AT1G76580,
SARK, AT4G00872, MKS1, AT3G03880, AT5G67430, AT2G41835, CF9, AT2G20921, AT5G65920, OVA5, AT4G08967, AT5G04550, AT1G21090, ABCI17, AT4G19460, AT2G30460, AT3G61962, TBL42, AT4G04953, emb2746, UGE2, AT3G12430, AT1G80133, AT4G37900, NADP-ME4,
AT3G26934, NAC097, AT1G08032, ETO1, CYCB1;3, AT2G17540, BAS1, GTE6, AT5G47740, AT1G33710, AT1G19170, AT5G52850, AT4G30020, PHYE, LEA18, AT2G32315, AT1G71900, AT2G17860, AT2G18890, ML2, IAR4, MEF29, AT1G14910, NCED5, AT5G66580,
AT2G46580, BG_PPAP, MYB69, AT4G24060, AT2G03500, AT4G17960, AT3G17560, AT3G59230, AT3G15890, MIR160b, AT2G37540, AT2G33620, AT2G40910, KCS21, AT4G19191, AT3G23930, AT4G26020, AT3G22810, MAP70-2, AT2G23160, AT3G20380, AT3G61825, AT1G20210, AT2G40081, AT5G48800,
AT3G14430, cPT6, AT3G15800, AT4G03260, AT4G10520, AT2G38480, SRF2, AT5G42420, AT4G34560, AT1G19430, AT1G15370, AT2G26511, AT1G78500, AT4G15650, AT1G07300, AT2G36430, HIS4, AT4G36860, PYRB, PIP1C, AT1G76405, AT1G22767, AT4G37660, AT4G31460, CSLD4,
DGL, AT1G61730, CLE2, NRT2.3, AT1G69360, AT2G27710, CIB1, HT1, AT1G29640, AT5G20700, AT5G07260, AT4G29490, AGC2-1, AT3G26460, CSLA01, AT3G11740, AT3G54290, PDV1, AT3G11490, SYD, AT1G72860, AT1G29820, AT1G49310, ENODL15, NRT1.1,
AGO9, AT5G13370, AT1G53040, AT4G33400, AT4G24565, AT1G12211, AT2G03930, AT2G19350, QWRF6, AT5G57010, AT1G30780, AT4G37530, AT4G39790, bZIP58, NDB4, AT3G57120, PATL1, AT1G20180, AT2G17650, AT4G14320, AT2G36570, AT4G25330, NPG1, AT3G09310, NTMC2T2.1,
AT1G20823, AT4G19160, AT5G41620, AT2G38465, PUP5, TBL28, AT3G06145, HA5, PDIL1-4, AT3G09440, PUB13, RD20, AT2G36695, AT2G16980, AT1G30930, AT1G21990, AT3G59080, AT1G47370, AT4G27350, RPA2, AT5G55055, AT1G06060, AT3G57830, FPS2, PUM3,
AT2G05270, AT4G24970, AT4G10940, ATWHY2, TOE2, AT3G26450, LCR20, AT2G42320, MSBP1, AT3G42728, ENT4, AT3G09380, HB-8, WRKY65, NRPB5, AT3G16880, AT2G30050, NMD3, KINESIN-13A, NRPC2, GSTU10, SD2-5, CH1, NRB4, AT4G26540,
AT1G10790, AT2G35730, AT3G56410, AT3G23690, AT3G44820, AT2G46780, CYP86A4, DELTA-VPE, AT1G45403, AT5G57150, WAV2, AT2G17990, IDH2, AT5G49950, AT3G13770, AT2G33830, AGP9, RPN10, AGAL2, PIF7, AT2G32150, FBA4, AT1G54980, AT1G67930, HSFA1D,
CAMBP25, AT2G37820, LCR31, AT2G44430, AT2G38920, pde194, AT3G02120, AT3G45230, JR1, TOR, AT3G23390, TIM17-1, AT1G02260, AT2G33509, CIPK13, PWP2, AT5G51570, AT2G30032, AT1G47497, IAA31, QWRF2, AT2G42970, AT5G44720, MTO3, AT3G60670,
AT5G26680, AT5G42895, RLP19, ABCI9, AT5G24010, SLK1, AT1G01840, CRCK3, AT5G11900, NDL2, AT4G12890, AT4G20860, AT5G59460, AT5G07800, AT5G40855, AT1G76065, TT7, AT3G14730, AT5G50012, UBC31, RAP2.2, MES19, AT3G25700, SIAR1, AT5G02440,
PUM7, IQD20, AT5G45745, AT4G33370, PGDH, KCS5, WNK5, CASP2, AT5G05710, AT4G32272, AT2G32295, FRI, AT5G22850, RHB1A, AT5G45190, AT1G26180, AT3G07930, AR192, AT2G14810, NAI1, AT1G15757, TPPB, AT3G57380, AT3G57280, UGT84A3,
AT1G71060, AT2G01780, AT1G16680, AT4G18465, BNQ2, KIN11, AT5G35160, AT2G20723, AT2G20050, AT4G05220, AT1G44020, TCP1, AT1G63010, AT5G04080, AT1G20550, AT1G08940, RTV1, LCR27, AT2G46890, AT1G53039, AT3G59460, UMAMIT8, AT3G18180, AT5G35698, AT5G24690,
AT4G19645, AT2G26050, GRF6, AT2G42340, AT5G36925, EMB2765, AT5G65490, AT1G05950, SHN1, AAE16, AT3G59240, AT2G16535, AT1G73110, WRKY18, AT4G02800, AT1G67238, AT1G71870, AT4G02580, BAM3, BBX13, EIF4A1, AT1G05640, AT5G25280, AT5G04980, AT5G59830,
AT5G52430, TUB5, AT3G55350, HA11, AT4G32950, AT4G14820, AT3G18500, MEE13, AT3G01870, AT3G25150, UBP16, AT1G06148, CYP96A1, APG7, AT3G21340, AT1G44760, EMB2799, TLP8, PME31, AT5G58900, AT2G20725, AT2G02520, ADF5, NET1A, RGF1,
cdc2cAt, AT4G04985, WRKY25, RSL4, AT2G37600, PERK12, AT3G20898, AT5G18460, AT1G44542, FMO GS-OX3, AT1G24080, CERK1, AT5G38070, ST2A, NANA, AT5G58490, AT3G08660, AT2G02400, AT3G22600, AIRP2, AT3G27140, SRP3, AT2G41060, AT2G22420, ABCA7,
AT3G08610, AT5G64320, AT5G10040, SEH, AT5G01090, PRPS20, GH9B18, AT5G40520, AT2G29920, AT5G49380, SERK2, RABG3B, AT3G12965, AT3G25590, AT1G16520, AT2G38420, AT5G03140, AT2G32275, AT2G34150, AT3G43431, AT2G14900, AT3G44780, PP2-A10, MES5, TPS11,
AT4G32470, PIP1;5, AT3G01430, GDCH, AT5G66480, AT1G68945, BRXL4, AT1G07220, AT2G34530, AT5G13720, AT2G17036, AT5G19500, FMO, AT1G68935, AT5G53020, AT1G20360, AT1G31690, AT3G57940, AT1G48200, AT1G11112, MYB49, AT5G41050, AT1G50570, AT5G10970, AT1G72720,
AT5G40660, AT1G77910, AT4G32990, AT3G61690, MYB100, AT4G13650, AT3G17120, MEE45, AT5G65440, MTHFR1, ATBFRUCT1, RPL12-B, IAA15, CYP705A21, BZIP9, BLH7, NTRC, AT5G23400, GPT1, AT4G35750, EMB2763, AT3G47980, CYCB2;4, AT4G34588, LAP6,
AT1G49220, AT4G32160, AT3G33187, HEME1, AT1G34480, AT5G23360, ABCG6, IAGLU, AT5G17190, AT4G03140, AT5G56260, KCS15, AT5G18600, SRS5, NGA1, AT2G37900, HYL1, ARI1, AT5G59940, AT3G16820, VIM5, WRKY39, AT2G32050, AT2G36950, AT2G27730,
AT5G19060, AT2G43445, AT3G05460, PGL4, EDA36, AT1G29310, AT2G15270, AT4G22214, MYB17, GONST4, AT1G11090, AT4G35540, SIGA, AT3G09500, AT5G53730, AT3G60320, PIP5K4, AT2G04037, J2, MYC3, BBX30, PRAF1, AT4G26710, AT5G08650, AT2G04190,
AT5G11130, AT3G06160, HIPP22, AT1G61230, AT3G28850, scpl28, AT5G47130, AT3G54410, NYC1, AT5G20180, NPR1, GONST5, AT2G19400, AT4G09950, SBI1, AT3G04300, ENT6, AT5G43400, AT5G05090, XBAT32, MAPKKK9, AT3G59590, 4CL1, AT4G05523, HB22,
HDG10, AT2G32235, AT3G48970, PAO5, bZIP5, AT5G23910, AT3G23300, AT3G02910, AT3G23170, AT1G23201, AT1G63720, HRB1, AT1G49405, ELIP2, RPB5E, DABB1, SYP72, MYB19, AT3G05741, AT3G17270, AT1G51530, AT3G13510, AT1G14686, RABA5E, GA2OX2,
AT4G00910, LHCB2.1, AT1G06550, AT2G28320, AT4G00232, DRIP1, AT3G62870, KNAT7, PAP14, scpl50, AT3G19850, LUP1, AUG4, HEME2, AT4G38070, KEA2, CIPK8, CSLA10, AT1G16650, NEK2, AT1G62220, ALMT12, EMB1865, PUB43, FMO GS-OX1,
AT1G50020, AT4G04750, AT4G25870, AT5G47000, AT5G18403, RMA2, GCP2, AT1G80520, AT1G65907, EMB2756, RAD9, RPL18AA, AT1G23460, AT3G46680, AT3G26612, AT2G27560, RABC2b, AT1G72790, AT5G49370, AT2G31110, MC9, AT5G40090, FIM1, AT3G24518, AT2G38970,
AT4G23110, HAT9, ABCC5, AT5G39410, AT4G29570, MIR167c, AT1G28760, RING, AT1G48970, AT1G70380, AT3G51265, AT1G01390, AT4G14450, PHT1;5, AT5G04690, AT2G01820, AT5G43210, AT3G19055, WRKY8, AT1G67310, AT4G18815, PCME, ABCC4, ZPR2, PPa2,
AT5G16030, MEE18, AT5G41810, AT1G68430, AT1G60160, HB1, LCR68, EXL7, AT5G01950, ERG28, AT5G48570, AT3G56520, AT5G12470, ARK3, AT3G24535, AT5G33370, PIR121, AT3G27860, PRMT3, HHP1, AT3G59040, AT2G03810, WIH3, AT3G17940, AT1G15885,
AT3G10185, AT4G37220, NRPB3, EXT3, AT3G19085, GLR2.3, PDF2.5, AT5G02570, CLE26, LD, TBL14, AT4G30500, AFB4, AT1G22930, CYS2, AT3G44580, CKA1, AT3G07870, AT1G02020, AT5G26280, AT1G75060, AT4G01020, AT4G18220, HKT1, CYP78A8,
AT1G52900, MIR391, LpxK, AT1G04555, AT1G77680, AT3G62790, CCP3, AT1G61105, GI, AT1G67623, XCP1, STP6, AT2G46100, AT5G21970, AT5G02950, AT4G10030, AT1G44740, AT5G10580, AT2G14870, ERF73, PIP5K3, AT5G11970, emb1379, AT4G16140, AT1G79780,
LAC8, AT5G38170, MBF1A, AT5G21030, ABCB15, AT4G17660, AT5G41490, AT2G33840, AT1G62045, PRK2A, AT5G16070, AT2G32000, AT3G62620, AT3G10526, AT2G30380, ARI9, NAC014, AT4G19530, AT2G37930, AT3G55430, AT1G76190, MBR2, AT5G55855, AGL18, MBP2,
AT3G51500, AT2G16595, AT5G17980, AT3G04545, AT1G65486, MYB5, AT1G67170, CMT1, AT1G80960, BON3, AT2G42700, AT1G27050, AT5G14011, MIR837, CDC48, AT4G12580, AT1G56210, AT5G37860, OTP51, CLPR4, AT1G56400, AT1G54095, AT4G13575, AT3G23960, ARP4,
BT4, AT1G49610, BEL10, ABCG18, MSS3, TIM8, AT2G26380, MAKR5, AT5G14920, AT4G39820, AT3G56930, RBP1, SKIP5, CLE4, BZS1, AT4G28300, AT5G67640, ABI3, AT3G22290, MAP65-4, AT5G25030, AT1G68710, AT1G16515, AT1G68920, ARP9,
ROS4, AT4G12790, AT5G23370, AT1G76290, UGT74F1, BCA3, VAL3, AT2G28590, AT4G12830, AT4G28140, AT3G62860, SCL3, AT3G53170, AT1G50470, ABCG11, PVA12, DDI1, AT2G42030, AT3G42860, POR C, AT3G08636, AT1G24570, AT1G03040, AMI1, GLX2-1,
AT1G25570, AT1G56553, AT5G40490, PLL4, BAM2, HVA22F, DA1, AT2G32310, SE, ACA11, AT2G13900, AT2G40240, BRL2, AT4G03566, AT2G28310, AT1G08760, AT4G20800, AT4G12140, AT4G19760, AT1G74050, LARP1a, IDH1, TOM22-V, LCR34, AT5G38440,
AT4G00320, LEC2, A/N-InvB, EMB3105, AT3G13130, AT4G07950, AT3G13180, POK2, AT5G24355, SYTB, DUF2, AT1G61170, AT1G24650, AT3G04550, AT5G24165, CRF11, AGL24, AT1G14330, AT2G19796, AT5G56440, AT5G01910, AT3G03770, AGP41, PYL7, AT1G07850,
EOL2, GASA3, AT1G68820, AT2G30700, AT4G23440, AT4G04957, AT2G32730, AT2G47970, AT5G22120, UVR3, AT2G29995, AT5G67455, AT4G30130, VIT1, IRX14, AT1G24300, AT2G19572, AT1G11710, Prx37, AT1G71420, AT1G36350, AT3G10585, AT1G10350, AT5G02550, TGA6,
PEI1, AT3G29633, AT5G13970, OSH1, AT4G03230, AT4G37420, AT1G06149, AT3G28820, PDLP7, AT3G02480, AT2G39870, AT3G06590, AT5G45720, AT3G51870, AT1G71110, AT3G32130, AT5G06730, EDR1, AT4G36988, SHOT1, AT1G06420, AT5G17740, HDG1, AT5G22930, GATL2,
AT4G17150, AT3G24110, AT3G26750, AT1G53035, AT4G10925, AT2G43530, LACS8, AT3G11600, AT5G54210, CSLC04, AT3G57710, CASP5, AT5G04267, AT4G28430, NAMT1, AT1G68730, AT5G56460, RALFL13, AT3G59070, PAP18, AT1G26940, IAA9, SIG2, AT2G18360, AT1G09470,
EMB2279, AT3G53070, AT5G42235, ASE2, HDG12, TKI1, RCE1, NAC062, AtkdsA1, CP12-3, AT5G01050, AT4G26400, AT1G64290, AT5G50115, DBR1, AT1G71360, OFP12, AT5G06330, AT3G22620, EPS1, AT3G22520, AT1G61600, PERK3, AT3G25660, RGF2,
PHT4;1, AT5G38390, DAR6, AT1G21475, AT5G07152, AT1G79260, PAD3, ACX4, CLE16, AT2G37650, MES17, AT3G05940, RR20, AT1G75880, GGT1, AT5G53840, AT1G01080, RABG3c, AT5G16870, UGE3, AT3G13990, AT3G50230, SKOR, AT1G42440, AT5G39870,
ACO1, AT5G01960, AT1G63295, AT5G23760, BSK7, AT1G25530, ST4C, AT2G37520, GTA2, AT1G54950, AT5G41690, MIR395f, AT5G14500, VPS60.1, AT2G05500, TT12, AT3G10760, AT1G31240, AT4G34270, HAM1, AT4G34320, AT5G64816, AT1G29790, NDPK2, ROPGEF2,
TPK1, AT2G28580, AT3G26935, AT4G19950, AT4G19830, TPR12, PMD2, MAN1, NST1, PDE345, AT2G39260, AT5G64830, AT4G00985, HK1, AT3G57400, UBP14, AT1G05650, AT3G21338, ATG18C, AT3G30391, AT1G13605, AT1G77020, AT5G45000, AT5G43200, AT5G63930,
AT1G76280, AT5G62260, RLP7, NF-YB2, MIR162b, AT1G58410, AT1G46840, AT5G50900, PAP19, AT1G62350, AT2G31940, AT1G19480, AT5G35526, AT5G42760, AT5G10950, AT5G03795, SBT4.12, AT2G24030, PGR3, AT1G03890, TBL8, AT2G19700, AT4G36430, ALE1, LCBK2,
AT3G19010, FAB1C, AGL15, AT4G02620, AT3G44171, AT1G17780, SK12, AT5G14770, AT3G49790, AT4G14930, AT1G78530, AT4G28820, NRAMP3, NAC3, RPS4, DTA4, LHT2, AT3G01920, AT3G55930, PP2-B7, MPC, AT5G05010, AT3G05320, CHUP1, AT3G59370,
WNK1, HAC2, AT1G20810, MYB102, AT3G54070, LFY, AT2G37580, AT4G08270, AT1G67340, MYB59, AT5G25240, TK1b, AT4G05632, AT5G15640, AT2G45126, CCR2, ATG18D, SCP2, AGF1, PUM9, ATHM3, TBL1, AT4G32480, RTFL21, GRP2B,
AT1G53780, COI1, SAT32, CHX20, AT1G53370, BPC2, TKPR2, AGL56, AT3G02620, AT2G17880, AT5G11410, AT1G14340, SWEET8, WOX13, AT1G26470, AT3G11880, GLR2, AT1G13480, MIR839, AT1G47317, PP2-A13, AT1G22970, AT1G53785, AT5G54660, AT3G25240,
AT5G02580, FDH, LATE, GALS2, AT2G43420, RIC6, TOPP6, HSP91, AT4G23670, AT2G23070, SON1, AT1G66760, AT5G65600, AT2G28401, KASI, AT4G31330, SNF7.2, PEN3, AT5G25265, AT4G13710, AT2G43160, AT5G05795, AT1G09410, LCR57, AT1G49475,
AT5G65575, AT4G34950, AT5G56365, GTC2, REM1, AT3G59020, AT1G15160, AT4G14250, ARFB1A, IMPA-7, AT5G63250, AT5G35475, XIC, AT5G35945, AT5G66420, PNT1, AT5G56570, AT5G42200, AT5G18940, AT2G18938, OFP17, AT1G62790, AT4G19180, AT2G01680, AT2G34280,
DHDPS1, AT1G33910, AT4G19410, BRIZ1, AT2G20110, AT1G36980, AT5G64130, TCP24, AT1G21528, AT5G41250, XPL1, AT3G03510, HSL1, AT5G35580, AT4G30620, AT2G45460, AT3G04050, AT1G27900, AT2G41250, AT1G31540, MIR166e, AT4G23380, AT2G42080, ABCC6, AT5G22310,
AT1G62850, AT1G02610, AT2G24950, ZML2, NF-YC8, XIG, UVH6, AT1G54440, BSK5, PI, AT5G04120, PBRP, AT2G44581, AT1G66500, AT1G65510, AT2G17080, AT5G12970, GulLO4, AT3G30345, AT5G66631, NAC073, UBP18, AT5G25490, AT2G32470, cpHsc70-2,
AT3G45275, ATMAK3, AT4G13580, AT5G40980, LCR, KIWI, AT1G70740, AT1G21830, AT3G53235, PAP29, DPE1, AT5G19900, LCR7, AT2G35585, AT4G13030, AT5G28237, AT4G10680, AT1G76350, PP2-B11, AT3G54830, AT1G61840, SLD2, MIR166b, AT2G22425, AT1G68380,
PFN2, FAB1A, FAS2, AT3G51325, AT4G29100, AT3G48420, AT4G23870, AT1G23940, SD1-29, AT2G36650, AT1G34750, RGF5, APK2B, AT2G34350, OFP8, PWD, AT3G18773, XYL4, AT4G28380, AT1G69485, ARF23, AT5G65980, AT5G23405, AGF2, AT4G35380,
APR2, AT1G13230, AT3G19680, AT1G79990, AT3G58080, CRF12, AT1G50325, AT5G38344, HDH, AT5G22860, MKK4, AT3G15578, AT4G36660, AREB3, VAP27-2, MEE66, AT4G37180, RIC7, AT3G01175, RLK4, AT1G29952, AT2G24040, MTK, NAC004, AT2G45360,
SAHH2, AT2G40590, AT3G20557, AT5G48970, MYB9, AT1G29850, CSN6B, GSTL1, AT2G30933, TSM1, AT2G17305, NPY4, ERF2, AT5G10830, AT2G34200, AT4G06688, AT1G15740, AT3G01435, AT2G43018, AT1G17570, AT5G39580, AT5G05890, BZR1, AT4G34600, AT3G10880,
AT5G02910, AT5G63990, AT2G16240, AT2G40620, AT1G09320, MIR399c, CYP702A3, AT5G03370, AT5G28491, UBL5, LpxD2, FRD3, AT1G10530, AT5G03310, AT3G22580, AT5G56060, AT1G54240, AT2G44210, MIR156e, CWLP, ATCS, AT3G02715, BBX26, AT5G16286, AT5G10620,
AT5G06060, STY1, AT1G51570, RHA1A, AT3G62270, AT3G14260, AT3G17570, AT2G23360, RPT2, AT3G05746, PK1B, AT1G16220, TLP-3, CDPK6, AGL62, AT5G15560, HLL, AT2G14692, AT1G78880, ICU2, AT5G10460, OASB, LOG3, CDC20.4, AT3G53380,
AT4G14230, MSL9, HB33, scpl39, TCP15, GLR3.5, AT5G11770, ATCTH, SFP1, AT2G39795, AT2G23450, AT1G50730, AT5G54400, UGT73B2, NAC095, AT3G11230, AT1G50660, AT2G13450, RGL1, PIN7, AT1G15420, TPL, AT5G64341, AT3G27150, AT1G12490,
AT5G58410, AT5G42500, AT4G26660, AT1G22610, EDA40, LCR39, AT5G13100, U2.4, AT1G33900, AT3G44440, AT3G16330, AtRZ-1b, AT5G47290, NF-YC7, AT5G22430, RLP48, AOP3, AT1G09480, HB32, CYCA3;4, AT3G29305, AT2G27850, AT2G37050, AT2G34190, AT2G13665,
AT1G27290, AT1G77940, RBP-DR1, AT3G13433, ARO1, SPD1, CPK6, RHD4, AT2G38680, AT3G11402, AT5G35940, AT3G01690, AT5G24880, AT2G25130, AT4G32140, NRPB10, AT2G28360, AT4G14060, AT2G25220, AT3G21540, AT2G05810, UPL4, AT1G17960, GGPS1, AT5G22780,
B160, AT3G22104, AT4G38090, scpl6, AT1G16080, OFP1, AT1G27420, AT5G39120, COL1, AT5G67460, PFK5, CPNIFS, AT5G48470, LHCB4.3, ARF4, KAN2, NUDX27, AT3G16020, AT2G34585, MES15, LEP, NAGS2, AT2G16880, CYP71B21, AT1G76440,
AtMYB103, AT1G18720, SNF7.1, CDS4, AT5G55060, AT1G03370, AT5G46870, MYB68, AT5G53451, AT1G29670, PHS2, AT3G23172, BBX28, AT3G15870, AT4G29070, AT3G04590, AT5G40710, AT4G39360, AT3G48480, HTA11, WVD2, AT1G62660, LBO1, AT5G09461, MDAR4,
AT4G05497, AT2G40520, AT2G38255, LBD42, AT1G67800, AT1G13195, AT2G41890, AT5G03668, PRPL35, AT5G19430, RABA4a, AT4G22440, AT1G53010, ABO5, NEK5, AT5G37474, AT2G01710, AT2G36340, AT1G61688, AT4G20160, AT1G62181, AT1G12330, AT2G03740, NAC047, EOL1,
RIP5, AT5G63135, AT1G20800, AT1G19160, AT1G72960, AT1G53070, DUF6, AT3G15300, AT3G47342, AT4G09930, AMSH1, AT3G49796, AT1G10120, ABCG23, MYB78, AT5G17233, AT1G36100, AT2G04050, ACA10, ECA1, AT2G38410, AT1G62060, AT4G29790, AT5G58640, AT2G05760,
AT2G04230, AT3G09130, AT1G34560, AT3G12180, KUP9, AT2G46550, GUS3, GMII, AT1G50110, UGT76E1, ACHT5, AT5G60630, AT3G43623, AT1G27100, AT2G18410, KCO3, AT5G28040, DIC2, RHF2A, AT3G04485, AT3G10986, AT1G16570, XBCP3, AT5G38520, AT5G46220,
EB1a, PERK8, ASD2, AT1G28030, AT1G78250, AT5G06370, ELF4, AT1G78890, AT5G57910, HCT, AT1G10590, AT3G28550, AT1G51645, AT4G18870, LBA1, YUC9, JAL34, CHR4, AT1G15490, LBD5, AT4G03010, AT2G36632, AT3G48200, AT4G11120, AT4G19400,
AT4G35850, AT1G67410, AT1G80810, AT2G34360, AT2G38150, AT1G70960, AT5G43910, AT3G22530, AT1G65900, NAC089, AT3G20490, AT5G52750, AT5G11330, AT2G30650, G6PD2, AT3G17160, NAC083, AT1G28190, AT2G30670, SGR5, AT1G20967, AT3G47800, AT2G23940, AT5G38760, AT5G15940,
LRX3, SMT1, AT3G56390, AT4G39675, AT5G42405, AT3G61723, AT1G70970, AT2G25970, AT4G11550, AT2G30350, AT5G52270, MIR157c, AT1G65481, AT2G39710, AT5G44350, AT5G45973, AHP3, AT1G07480, NF-YC11, AT5G09960, AT5G47150, AT3G61670, PR-1-LIKE, AT5G03450, AT3G43402,
AtIPCS2, AT5G08750, MOD1, AT3G42155, AT4G20760, EGY1, AT1G69572, EMB1467, AT1G56230, U3B, SUR1, FOA1, SC3, HAT3, AT1G17930, bZIP2, AT5G67350, LOX3, AT3G56230, AT2G28480, AT2G22345, WOX2, AT3G16560, ADK, AT1G09400,
FOLK, AT5G61090, NPY3, PSK4, UGT89B1, AT3G57250, XRCC4, RABA4B, UMAMIT31, CHX18, AT4G15670, AT2G37975, AT3G05540, AT2G18910, AT5G16420, AT1G72490, AT3G47610, AT1G29951, AT1G55950, AT3G28680, ARF1, AT4G29450, UMAMIT45, OPS, AGL86,
AVP1, AT5G24680, AT5G66930, TIM17-2, AT2G24140, AT3G56430, EXL2, LOG5, AT1G80690, AT1G70020, AT1G63230, AT1G65920, AT3G45330, AT1G75891, AT5G40970, AT2G02515, AT5G38690, SSL1, AT1G24735, AT5G61520, AT3G22100, AT1G21326, AT3G28600, CPK1, AT4G06536,
RXF12, ARLA1C, PUP19, AT3G13980, AT5G02890, ZIFL2, ILL1, AT1G22980, NTT1, AT5G25475, GGPS2, AT2G45300, AT3G29036, IIL1, AT3G47210, AT2G43440, AT1G09421, NF-YB12, GAPA-2, AT5G60650, AMY3, APG9, AT3G45990, AT5G58000, AT1G24577,
DAR7, BG5, AT5G01732, AT1G48730, AT1G65010, AT5G15360, AT5G03452, AT4G35500, CYP705A12, AT1G33830, GLYR1, ENODL14, AT5G53360, AT2G22600, MYR1, AT5G26730, emb2738, AT4G22900, AT5G39490, AT1G31258, CYP702A8, AT1G16820, AT1G68400, BLI, CYP5,
CRY1, AT2G38590, EDA16, AT3G58310, AT4G33290, sks9, AT4G20970, AT4G28800, AT2G30160, GUT2, IRT2, AT3G50808, UBC35, AT5G17440, AT1G18280, AT5G26070, GAT1_2.1, AT4G05270, AT1G43680, AT3G57930, SULTR4;2, AT3G56370, AT5G53780, AT1G11370, WIP4,
AT4G04630, AT5G10290, AT1G33340, AT2G28400, AT1G68980, AT3G48390, AT3G56480, AT5G09310, AT2G15320, PUP9, AT2G46200, AT1G07280, ANX2, RBP47C, AT2G32820, UGT84B1, AT3G45245, AT1G05290, AT4G04670, AT1G51350, PLT2, AT3G01572, DREB19, AT3G59320, AT1G66855,
AT2G41930, NIK1, AT2G28570, AT4G20770, AT1G19880, AGO3, AT3G57970, AT5G25770, AT1G23050, PBL1, AT3G13480, AT5G37478, AT2G05915, PUB29, AT5G65590, AT1G78265, DEG11, AT5G11020, RHD3, AT5G66600, CRK27, MAPKKK16, AT2G15830, UBC22, AT1G55265,
AT1G07660, GS2, AT5G46710, ARASP, AT1G80640, AT1G08670, AT5G06570, AT1G48670, AT2G04070, AT1G80700, AT2G32487, AT4G38380, AT5G24460, AT5G45850, AT3G52520, AT3G22968, HMA3, AT3G58320, AT5G07040, AT5G12880, AT1G72950, AT3G58890, AT1G03560, PRA1.G2, AT3G10415,
ELF4-L1, AT5G08770, AT5G62890, GAE6, AT1G57610, AT5G04460, PXN, AT1G32700, AT1G10040, DAR3, AT3G46800, AT4G22250, MYB55, KT2, AT5G50780, GSTF10, AT1G69860, ATE2F2, SPL, AT1G33790, AT5G14160, REM22, AT1G80510, AT2G15980, AT2G34240,
STIPL1, OCT1, CIPK21, AT5G41450, AT4G08260, RS2Z33, AT2G21300, PRXQ, AT2G07190, AT1G70130, AT2G39240, AT4G16850, ARF17, SNAP33, MSRA5, AT1G51970, AT4G28260, AT1G64355, AT5G48640, NHL2, AT3G05640, AT1G58590, AT1G67720, LCR82, Cpn60beta2,
AT3G49990, AT3G49020, NRPD2A, AT4G13530, AT1G75000, AT4G13600, AT1G08230, MYB84, WRKY20, AT5G66535, AT5G16470, AT1G06450, AT3G27590, SEOa, AT5G51360, AT2G24700, SUVH5, AtHB23, GLR2.5, DAD1, RABA1f, AT3G62010, IDD1, AT3G03940, TUB2,
AT5G39330, AT5G09390, AT4G11670, PIRL1, AT4G00250, AT3G44960, AT3G17950, AT5G53750, CRF2, AT1G12570, AT1G12660, AT5G41100, AT2G41820, AT2G43990, AT4G33440, AT2G31920, AT5G49700, AT5G40348, AT1G48590, ATK4, AT5G48200, HL, AT4G01410, AT1G03540, RLP34,
AT5G25470, SCPL45, PHT1;3, AT5G06670, AT1G63510, AT1G18871, AT1G75070, AT4G35335, AT4G29560, AT5G64855, AAP7, AT3G50505, DRM1, MUB1, AT1G48960, SRF7, AT1G69580, AT5G65005, AT1G04430, SMAP1, AT1G66173, LAG1, RPL16A, GAMMA-H2AX, AT3G18900,
AT5G03130, PAC1, SWI2, AT3G49540, AT1G50750, AT4G00560, AT1G43810, AT3G48240, AT3G12040, AT5G54950, AT1G20750, FRS9, AT1G70185, GLX1, AT4G12731, AT5G58390, CLPB4, AT3G52250, AT3G48275, CYP81D2, AT2G05910, IAA11, AT5G28300, Pnsl5, AT4G35080,
MDAR1, IQD25, TOE3, AT1G62770, FH8, AT1G18610, AT2G28410, AT3G03270, AT2G36970, AT2G25565, AT5G05140, AT1G63470, AT1G47570, AT1G76250, AT5G56920, AT2G24480, AT2G37150, AT5G02640, ATG2, SYP124, CPSF160, DMS11, AT1G54220, AT1G78480, AT5G43490,
JAG, SYP71, AT3G28330, KU80, bZIP16, CEL3, AT4G13730, CYCB2;2, AT5G60700, AT3G58270, CPK21, AT1G78110, AT4G20095, AT4G37022, AATP1, AT1G31550, AT3G59695, WOX14, AT1G65210, XTH32, AT5G47435, AT4G12240, CSP3, AT1G03743, AT4G36520,
IMPA-6, AT3G18020, AT3G61389, AT2G27402, AT4G39240, AT5G50370, AT5G23460, AT3G25580, NAC085, AT5G02330, AT4G08990, AT3G05937, bbx23, SAP18, FQR1, PARP2, FRO4, AT4G35987, GPDHp, AT4G04260, TPS13, AT1G74510, AT1G70470, AT3G32036, AT1G77400,
AT3G13760, AT3G58030, WAG1, AT5G41761, AT4G36080, PUM17, AT4G32640, CPK25, UBA1A, LST8-2, AT2G45750, AT5G26260, UBP1, AT4G17810, EB1B, AT4G36270, AT2G32190, AT2G22270, FKBP15-2, AT4G17360, AT5G26710, AT1G14580, BGAL3, CRN, AT1G14820,
IAR3, AT1G30080, MEE47, AT5G59732, ROP9, APC2, AT3G60328, AT1G24310, MORF9, AT4G15160, ICK6, AT3G15260, MEE44, AAE2, AT3G13900, ATAN11, SKIP2, AT1G20170, AT1G29785, LEA4-5, KRP6, AT4G26040, PSBP-1, AT5G03390, AT1G45180,
AT1G74150, AT3G05725, AT5G22190, AT3G13062, DAG1, AT3G60080, SUMO3, SPH1, AT4G02325, AT1G23140, AT3G49800, RPF3, AT3G46300, AT3G20760, MAP65-7, HS1, AT4G35730, ACA1, AT4G14342, AT2G34510, AT1G31310, FDM2, AT1G55170, AT3G49950, AT4G39600,
MCA2, AT1G69252, AT5G22730, AT3G06125, MIR166d, AT4G28290, AT3G63070, ALDH2B4, DAR2, AT1G71460, AT2G20620, MC6, RTFL3, AT5G37940, WIH1, ROPGEF5, AT5G51650, UBC1, AT2G22720, DIN11, CAD1, AT1G51130, AT1G61350, CBF1, AT5G53050,
AT5G66560, AT4G21260, AT3G11860, ATFP8, SERK1, AT3G48425, AT2G03932, PUM5, EXO70H4, AT3G18450, AT3G09340, AT5G23200, AT2G18180, MEF7, LP1, AT1G08890, AT1G67780, AT5G66607, AT1G61090, FAF2, ZIP6, LBD15, WRKY66, AT5G49170, ADR1-L2,
AT5G21080, DCF, LOH2, AT1G69910, AT1G09040, SYP61, IQD6, AT1G45332, AT3G07120, TY1, PSBQA, AT5G37790, AT5G62150, AT1G24600, AT4G35725, GID1C, AT4G30350, AT5G40155, NIMIN-2, NRP1, AL4, AT1G03620, AT1G51040, BRX-LIKE3, ARR3,
LCB1, RLP29, AT5G60760, CYCP3;2, EXO84B, AT2G35580, REV, AT3G24542, CUL1, AT5G40720, DIR1, AT5G50915, AT3G08947, AT1G28400, CBL10, AT1G36622, MEE23, AT4G03115, AT3G53820, AT4G32600, ERF4, RBL4, AT3G58210, AT3G13120, UFO,
NOI, AT5G56120, URH1, WAVE2, AT2G39280, ELF4-L3, AT1G12500, AT5G35735, AT1G20875, AT5G13880, LRB1, AT3G59150, RABA1b, MIR157b, DEX1, LTI78, CID4, VTE5, AT4G09160, AT1G63220, AT1G63105, AT5G16500, AT5G11140, AT1G04030, AT4G14990,
AT5G24430, AT5G24190, AT3G22220, AT1G71700, NAC019, SUC5, AT5G01200, AT2G27060, LBD37, AT5G01250, AT1G17665, AT5G14540, AT3G15395, AT3G58877, CYP51G1, AT4G10490, PLR1, AT1G28090, AT4G17250, ANL2, AT5G01740, MIR160c, DREB2B, AT2G28315, UBP21,
WIN2, AT5G57840, SAM1, AT4G10750, AL2, AT5G43100, AT5G12890, AT1G02770, AT1G04000, ALA1, ADC2, Tudor2, AT2G33360, AT3G09120, XPB2, AT1G76660, BBX16, AT4G23770, AT1G27240, AT3G52240, DSI-1VOC, PSKR2, AT1G09710, AT4G00895, AT2G31930,
AT5G19720, BETA-VPE, SUP, AT1G18810, RING1B, AT4G25885, AT4G28775, AT1G12310, ANNAT3, RRS1, PHYLLO, ENGase85B, AT4G31110, HAT2, AT5G17073, AT5G26740, AT5G42430, AT1G01570, AT3G29080, AT1G12170, GATA5, AT3G45460, AT4G28100, RAB11c, CLE25,
LCR15, AT4G35660, CPK2, AT5G55770, AT5G01110, AT2G32970, AT2G19960, AT4G13330, AT5G18220, AP2, AT3G27835, ERD10, AT1G11160, CDKB2;1, GUS1, CAB2, AT5G26180, AT2G25650, AT5G26770, AGD9, AT3G44800, AT3G42780, DAC, AT4G21215, PLC9,
EML2, AT1G48090, DPB, OVA2, UTR2, ADF4, AT1G16870, AT4G34555, IAA16, MIR169j, AT3G16660, AT1G59660, AT3G11385, SP1L4, SCR, AT5G01365, CRY2, AT2G27270, AT3G06620, AT3G51070, ARF2, AT4G09690, BGLU7, AT4G34035, AT1G32290,
STT3A, AT5G53420, AT1G35190, AT4G28920, AT1G08590, CVP2, AT1G19370, AT1G76070, MUB6, AT2G34540, AT1G16950, AT5G02710, AGB1, AT5G24220, AT5G45020, ASHH4, AT3G30280, FBP, AT2G24310, AT5G59700, AT3G05230, AT3G27040, MIR862, ARR15, AT1G18530,
PRK, BBX14, TAS1B, GLL22, BOR1, MIR849, AT5G56200, AT1G61750, SEC8, LOX4, PAA1, IDD7, AT2G12557, AT5G37480, AT3G49510, CSN5A, LOG2, AT4G14615, ATK2, AT5G50290, AT1G45010, AT4G37250, AT3G02710, AT5G01020, AT1G62250,
AT2G40230, AT3G59540, AT3G45400, AT5G48660, AT5G03445, AT4G14301, OLEO3, SHB1, ARF11, AT2G03580, AT5G06130, CIPK15, PP2-B14, AT2G18240, DL1C, AT3G27700, AT5G59050, AT5G62560, AT2G17050, ACL, AT2G25980, AT3G45210, AT5G58200, AT5G58030, AT2G05360,
AT3G18470, AT2G16020, NAC049, RBL15, AT4G24430, AT5G10570, AT3G15490, ABCB12, AT4G03285, AT3G46570, LAX1, AT2G07687, AT2G45600, ENGase85A, MSI1, VLN4, AT3G48230, AT2G38304, AT1G03730, chr31, AT1G04200, AT1G22330, AT2G32280, AT3G63020, AT2G43371,
AT1G47810, AT2G44304, AT4G30630, AT1G11960, NAT8, AT3G47400, AT1G67120, AT5G57250, AT4G13261, BIP3, AT2G16245, AT5G07310
